dhc-1
Caenorhabditis elegans, WormEnrichr library Gene Interaction Hubs BioGRID 2018

Set type: interaction partners of the named gene

Genes (51):
- mrpl-30 (39S ribosomal protein L30, mitochondrial)
- inx-14 (Innexin-14)
- dpy-3 (Nematode cuticle collagen N-terminal domain-containing protein)
- osr-1 (TPR_REGION domain-containing protein)
- ndua-2 (NADH dehydrogenase)
- mrps-2 (Small ribosomal subunit protein uS2m)
- iars-2 (isoleucine--tRNA ligase)
- mrps-18C (Large ribosomal subunit protein uL3m)
- npp-22 (Nucleoporin ndc-1)
- ZK1236.5 (uncharacterized protein)
- mrps-17 (Small ribosomal subunit protein uS17m)
- mrpl-24 (Large ribosomal subunit protein uL24m)
- rpl-36 (Large ribosomal subunit protein eL36)
- unc-15 (Paramyosin)
- dli-1 (Dynein light intermediate chain)
- chd-1 (Chromodomain-helicase-DNA-binding protein 1)
- cua-1 (P-type Cu(+) transporter)
- cth-2 (Putative cystathionine gamma-lyase 2)
- cfim-1 (Cleavage and polyadenylation specificity factor subunit 5)
- gfm-1 (Elongation factor G, mitochondrial)
- mrpl-54 (Large ribosomal subunit protein mL54)
- exos-3 (Exosome complex component RRP40)
- mrps-11 (Ribosomal protein S11)
- hpo-35 (PB1 domain-containing protein)
- K04F10.3 (Vacuolar protein sorting-associated protein 28 homolog)
- farl-11 (DUF3402 domain-containing protein;Far11/STRP C-terminal domain-containing protein)
- rpl-34 (Large ribosomal subunit protein eL34)
- rbm-3.2 (RRM domain-containing protein)
- lias-1 (Lipoyl synthase, mitochondrial)
- spe-5 (V-type proton ATPase subunit B 2)
- ndub-7 (NADH dehydrogenase)
- anc-1 (Calponin-homology (CH) domain-containing protein;KASH domain-containing protein;Nuclear anchorage protein 1)
- eif-3.J (Eukaryotic translation initiation factor 3 30 kDa subunit)
- efa-6 (Exchange factor for Arf-6)
- xbx-1 (Cytoplasmic dynein 2 light intermediate chain 1)
- dylt-1 (DYnein Light chain (Tctex type))
- T23D8.3 (Protein LTV1 homolog)
- C50D2.1 (Ntox44 domain-containing protein;Peptidase S1 domain-containing protein)
- vig-1 (Hyaluronan/mRNA-binding protein domain-containing protein)
- mop-25.2 (MO25-like protein 2)
- ech-1.2 (Trifunctional enzyme subunit alpha, mitochondrial)
- rab-10 (Ras-related protein Rab-10)
- elpc-1 (Elongator complex protein 1)
- ceh-18 (Homeobox protein ceh-18;POU domain protein)
- dlc-1 (Dynein light chain 1, cytoplasmic)
- ufd-2 (Ubiquitin conjugation factor E4 ufd-2)
- dpy-10 (Cuticle collagen dpy-10)
- asd-2 (K Homology domain-containing protein;RNA-binding protein asd-2)
- sos-1 (Son of sevenless homolog)
- dyrb-1 (Dynein light chain roadblock)
- tsfm-1 (Elongation factor Ts, mitochondrial)
